negative regulation of neurotrophin TRK receptor signaling pathway
Mus musculus, Gene Ontology annotations

Any process that stops, prevents, or reduces the frequency, rate or extent of the neurotrophin TRK receptor signaling pathway.

Identifier: GO:0051387
Synonyms: down regulation of nerve growth factor receptor signaling pathway; down-regulation of nerve growth factor receptor signaling pathway; downregulation of nerve growth factor receptor signaling pathway; negative regulation of nerve growth factor receptor signalling pathway; negative regulation of NGF receptor signaling pathway; negative regulation of NGF receptor signalling pathway
Parent terms: is a negative regulation of signal transduction; is a regulation of neurotrophin TRK receptor signaling pathway; is a negative regulation of cellular response to growth factor stimulus
Regulates: negatively regulates neurotrophin TRK receptor signaling pathway
Aspect: biological process
Evidence codes: IDA direct assay; IEA electronic annotation; ISO sequence orthology

Genes annotated directly (5):
- Spry2 (sprouty RTK signaling antagonist 2): acts upstream of or within, IDA PMID:11585837
- Spry1 (sprouty RTK signaling antagonist 1): acts upstream of or within, IDA PMID:11585837
- Agt (angiotensinogen): involved in, ISO
- Agtr2 (angiotensin II receptor, type 2): involved in, IEA; ISO
- Ptprf (protein tyrosine phosphatase receptor type F): involved in, ISO
